Organism: Bos taurus
Source: Gene Ontology annotations
Aspect: molecular function
Evidence codes: IBA biological aspect of ancestor; IEA electronic annotation; ISS sequence or structural similarity

Genes annotated directly (3):
- MAPK8IP2: enables, IBA; IEA
- SH3RF1 (SH3 domain containing ring finger 1): enables, ISS
- SPAG9 (sperm associated antigen 9): enables, IEA; IBA

Genes annotated directly: enables, IEA (5):
- IQGAP1 (IQ motif containing GTPase activating protein 1)
- KSR1
- KSR2
- MAPK8IP1
- MAPK8IP3

GO term: MAP kinase scaffold activity
The binding activity of a molecule that functions as a physical support for the assembly of a multiprotein mitogen-activated protein kinase (MAPK) complex. Binds multiple kinases of the MAPKKK cascade, and also upstream signaling proteins, permitting those molecules to function in a coordinated way. Bringing together multiple enzymes and their substrates enables the signal to be transduced quickly and efficiently.
Identifier: GO:0005078
Synonyms: MAP-kinase scaffold protein activity
Parent terms: is a signaling adaptor activity; is a protein complex scaffold activity
